# Erythroid dysplasia

Organism: Homo sapiens
Source: Human Phenotype Ontology gene annotations

Dysplasia in the erythroid lineage, which presents with a variety of morphological changes in the bone marrow, including nuclear budding or irregular nuclear contour in erythroblasts.

Genes with this phenotype in their diseases (9):
- PTCRA (pre T cell antigen receptor alpha): immunodeficiency 126, susceptibility to (OMIM:620931, 1/1)
- UBA1 (ubiquitin like modifier activating enzyme 1): VEXAS syndrome (OMIM:301054)
- TBXAS1 (thromboxane A synthase 1): ghosal hematodiaphyseal dysplasia (OMIM:231095, 1/1)
- MYSM1 (Myb like, SWIRM and MPN domains 1): Congenital progressive bone marrow failure-B-cell immunodeficiency-skeletal dysplasia syndrome (ORPHA:508542, frequent)
- SLC30A7 (solute carrier family 30 member 7): ZIEGLER-HUANG SYNDROME (OMIM:620501, 2/2)
- KLF1 (KLF transcription factor 1): congenital dyserythropoietic anemia type IVb (OMIM:620969, 2/2)
- DDX41 (DEAD-box helicase 41): DDX41-related hematologic malignancy predisposition syndrome (OMIM:616871)
- SLC19A1 (solute carrier family 19 member 1): megaloblastic anemia, folate-responsive (OMIM:601775, 1/1)
- RPL17 (ribosomal protein L17): Diamond-Blackfan anemia 22 (OMIM:621262, 1/1)

Identifier: HP:0031688
Parent terms: is a Abnormal erythroid lineage cell morphology
